Organism: Canis lupus familiaris
Source: Gene Ontology annotations
Aspect: molecular function
Evidence codes: IBA biological aspect of ancestor; IEA electronic annotation

Genes annotated directly (2):
- AKAP5 (A-kinase anchoring protein 5): enables, IBA; IEA
- CAMK2A (calcium/calmodulin dependent protein kinase II alpha): enables, IEA

Further genes annotated to more specific terms (21):
CDK5, CDK5R1, DLG1, DLG2, DLG3, DLG4, GNAS, HOMER1, HOMER2, HOMER3, LOC483087, NECAB2, NEDD4, NETO1, NETO2, NHERF1, NSF, PRNP, SHANK1, SHANK2, SHANK3

GO term: glutamate receptor binding
Binding to a glutamate receptor.
Identifier: GO:0035254
Parent terms: is a signaling receptor binding
Child terms with annotated genes: ionotropic glutamate receptor binding (15); G protein-coupled glutamate receptor binding (6)
